Phenotype: abnormal duvet hair morphology
Species: Mus musculus
Database: Mouse Genome Informatics, Mammalian Phenotype annotations of single-gene genotypes
Description: any structural anomaly of the fine under hair of the coat
Identifier: MP:0000407
Parent terms: is a abnormal coat/ hair morphology
Child terms with annotated genes: absent duvet hair (2)

Genes whose perturbation gives this phenotype (1):
- thf (thin fur): thf/thf PMID:5031320

Further genes annotated to more specific terms (2):
Edar Rora
